Organism: Homo sapiens
Source: Probes & Drugs

Targets (11):
- CLK1 (CDC like kinase 1): biochemical pActivity 7.0
- DYRK4 (dual specificity tyrosine phosphorylation regulated kinase 4): biochemical pActivity 6.28
- CLK2 (CDC like kinase 2): biochemical pActivity 6.71
- CLK4 (CDC like kinase 4): biochemical pActivity 7.93
- CLK3 (CDC like kinase 3): biochemical pActivity 6.33
- DYRK3 (dual specificity tyrosine phosphorylation regulated kinase 3): biochemical pActivity 6.09
- GSK3A (glycogen synthase kinase 3 alpha): biochemical pActivity 5.35
- DYRK1B (dual specificity tyrosine phosphorylation regulated kinase 1B): biochemical pActivity 7.9
- DYRK2 (dual specificity tyrosine phosphorylation regulated kinase 2): biochemical pActivity 6.86
- GSK3B (glycogen synthase kinase 3 beta): biochemical pActivity 5.35
- DYRK1A (dual specificity tyrosine phosphorylation regulated kinase 1A): biochemical pActivity 8.32

Compound: EMD-434
